# ZNF165 (zinc finger protein 165)

Organism: Homo sapiens
Source: ChEA3 tissue library, hematopoietic
Content: genes co-expressed with the factor in samples of this tissue

Co-expressed genes (300):
SCML2P2, NAP1L4P2, RP11-266L9.6, RRH, RP11-449L13.2, CAPN11, AKR1B1P4, GS1-466O4.2, RP1-305G21.1, KRTAP19-10P, FTH1P9, LRRC37A13P, IGFL1P1, RP11-146E23.2, RP11-272G22.2, RP1-305B16.3, RP4-713B5.2, RP11-486G15.1, AC104304.4, ANKRD20A7P, RSL24D1P4, HSD3BP4, AC009237.4, AC018892.8, TRBJ2-3,
RP11-308D16.1, RP11-359P18.1, ZBTB45P1, HS3ST5, MARK2P13, RP11-5O23.1, CTD-2193P3.1, N4BP3, COX6CP13, RP11-820I16.2, SKAP1, RP11-1H15.1, RP13-210D15.8, ANO2, RRP15, GPM6B, GASK1A, CTSK, AC068279.3, AC012354.8, ZNF614, SLC25A31, IFT54, HTR1DP1, FAM185A,
SLC25A27, MLF1, APOOP4, RP11-128A6.3, UPK2, EXOSC7, RP11-775A1.2, RP11-467N20.11, AJ239321.3, RP11-12D5.4, TBC1D3P6, UBQLN4P2, IQCF5, ENPP7P11, CTC-523E23.10, AC016831.3, AC013269.5, UNC93B8, RP11-350E12.6, RPSAP68, ANKRD60, CTD-2613O8.1, RP11-124D2.1, ZNF90P2, CYP3A7,
OR52E8, RMND1, MRPS21P1, CTD-2008P7.5, RP11-83M16.4, RP4-631H13.5, CTC-360J11.4, RPL7P7, OR5A1, IFITM5, RP11-726G23.6, CFAP45, GPR42, RP11-96K14.1, RP11-6F2.3, UBE2V1P2, COMMD3-BMI1, RBBP9, OR5G4P, CA5AP1, FDPSP5, RP11-10L12.1, RP11-60C6.8, TTC22, RP11-231C14.8,
MCF2, HDAC1P2, RP11-290L1.4, PRKG2, RP11-382M14.1, STX4, RP3-509I19.6, PRR36, RP11-844P9.4, OR52J3, RCBTB2P1, ULK2, TRBJ2-4, CTD-2108O9.4, RP11-221H10.2, RP11-253I19.4, RPL9P7, NEK2P2, RP11-666A8.11, AC104534.3, RP11-141P6.1, PSMD1, ZNF611, BSPRY, FFAR3,
WDR59, LHX4, FSCB, PRKCE, ARHGAP20, GRTP1, HNRNPH1P2, VN1R104P, KB-1562D12.3, TRAF5, OSTCP8, NDUFA9P1, RP11-841C19.4, NPY4R, WNT10B, RPL13AP20, EIF4A2P4, OR2V1, BACE1, AL356289.1, RP5-1099D15.1, RP13-650G11.1, PDCL3P7, SVIL2P, RP11-460N20.4,
RP4-803A2.2, AC009948.7, HSPE1P12, PREX2, SEPTIN7P7, NOL4L, BORCS8P1, MAP3K13, RP11-420C9.1, TUBAP2, RP11-894J14.5, ANXA7, ZBTB49, ZYG11B, SPATA24, RP3-340H11.2, AC110615.1, FAR2P2, TTC17, LL22NC03-88E1.17, RP11-221H10.1, OPN1SW, POU3F4, RPL7P26, MCRIP2P1,
IGHJ1, PODN, ZNF418, CXorf38, ZNF782, LY75, SCRN3, BRIX1P1, AC144838.3, CTC-278L1.1, EIF2D, RP3-472M2.2, KRT24, RP11-229P13.27, RP4-663N10.2, ZNF442, POU5F1P5, CLPP, RPS20P5, AC017081.1, AC017081.3, GARIN1B, PISD, MED12L, RPL21P134,
FPGT, MRPL48P1, RBMXL2, CCDC180, RP11-63E16.1, NKTR, PRB2, PRDX1P1, AHRR, POLR3G, NEPNP, LRRC41, GGTLC5P, GPRIN2, GFM2, RP11-643G16.4, RP11-524O24.2, RP11-440I14.4, ZFP3, CTD-2542C24.14, NPY4R2, RP11-2I17.1, PIGS, RP11-349G13.2, SCAMP1,
FDPSP8, C21orf91, CNR2, APBA2, RP1-278E11.3, MAGED1, RPSAP12, RP11-53I6.1, MEIOC, RPL34P27, SEPTIN14P12, FDPSP1, SMARCE1P6, RP13-685P2.8, RP11-261B23.2, RP11-40C6.2, UBE2V2P1, DUX4L47, RTP1, GTF2F2P2, LRRC42, RP11-318G8.1, RP11-778D9.4, AC009963.6, RPS26P8,
PRORSD1P, RP5-966M1.5, RP11-707M1.7, RPL6P8, URGCP-MRPS24, SULT1A3, TRIM45, ACP6, MANBAL, NR1H3, AF111168.1, CD200, MROH5, FAM76A, MAK, RPS26P56, BAG5, RP11-548K12.12, RPL3P2, CTD-2192J16.15, FAM197Y8, RP1-28C20.1, SLC6A17, ENPP7P8, IRAG1,
RP11-419M24.4, ZFAND1, SLC27A6, PHYH, TMEM196, RP11-452K12.6, OR2A42, CNN2P1, PAN2, PLEKHG4B, RPS3AP5, RP11-609L3.1, RPL21P120, AC073072.7, RP11-157F20.1, RP11-245G13.1, RP11-242C24.3, ECHDC3, EEF1AKMT3, FAM197Y2, CFAP300, ODR4, GNGT1, COX15, TAS2R2
